MRAS
Homo sapiens, miEAA, miRTarBase mature

microRNAs (18):
hsa-miR-5192, hsa-miR-95-5p, hsa-miR-6778-5p, hsa-miR-4306, hsa-miR-2392, hsa-miR-652-3p, hsa-miR-1233-5p, hsa-miR-6069, hsa-miR-7-5p, hsa-miR-548c-3p, hsa-miR-3605-5p, hsa-miR-4644, hsa-miR-4681, hsa-miR-185-5p, hsa-miR-1265, hsa-miR-192-3p, hsa-miR-1185-5p, hsa-miR-3679-5p
